PMC7667366-MGG3-8-e1512-s002.xlsx-down-Symbol
Homo sapiens, Enrichr library Rummagene signatures

Study: PMC7667366
Set type: gene sets mined from supplementary tables of open-access papers
Resource: https://rummagene.com/

Labelled down (568):
AADAC, AARD, ABCG2, ABCG5, ABCG8, ABI3BP, ACE, ACE2, ACTG2, ACTN2, ACY3, ADCY5, ADCYAP1R1, ADGRB3, ADH1A, ADH1B, ADH1C, ADH4, ADHFE1, ADRB2, ADRB3, AIF1L, AKAP6, AKR1B10, AKR1B15,
AKR1C1, AKR1C2, AKR1C3, AKR1C4, ALDH3A1, ALDOB, ALOX12, ALOX15B, ALPG, ALPI, ALPP, AMPD1, ANGPTL1, ANGPTL7, ANKRD31, ANKRD35, ANPEP, ANXA1, ANXA8, ANXA8L1, APOA1, APOB, APOBEC1, AQP11, AQP3,
ARC, ARHGEF26, ARL4D, ART3, ASAH2, ASB11, ASB5, ASPA, ASPDH, ASPG, ATP1A2, ATP1B2, ATP2B2, ATP4A, ATP4B, BARX1, BBOX1, BCHE, BCO1, BHMT2, BMPER, BNC1, BNIPL, BTG2, C1QL1,
C1QTNF7, C8G, CA1, CA7, CAB39L, CADM2, CADM3, CALY, CAMK2A, CAP2, CAPN9, CASQ2, CBR1, CCDC69, CCKBR, CCN5, CD36, CD79A, CDH19, CDHR2, CDHR5, CFD, CHAD, CHODL, CHP2,
CHRDL1, CHRM2, CIDEC, CKB, CKM, CKMT2, CLCA1, CLCA4, CLCNKA, CLCNKB, CLEC3B, CLIC3, CMA1, CMTM5, CNFN, CNKSR2, CNN1, COL4A5, COL4A6, CPA2, CPA4, CPB1, CRABP2, CREB3L3, CRYAB,
CSTA, CSTB, CTNNA3, CXCR2, CYP2C18, CYP2D6, CYP2D7, CYP4B1, CYP4F22, CYP4F3, CYSRT1, DAB1, DAPL1, DENND2C, DERL3, DGKB, DGKG, DHDH, DHRS11, DNAJB5, DNASE1L3, DPP6, DPT, DSC3, DSG3,
DUOX1, DUOXA1, ECM1, ECRG4, EDN2, EDN3, EFS, ELOVL4, EMILIN3, EMP1, ENAM, ENDOU, ENHO, ENPP3, EPHA6, EPHA7, ERICH4, ESRRG, FABP1, FABP2, FADS6, FAM107A, FAT2, FAT3, FBP2,
FGL2, FHL1, FLRT1, FNDC5, FOSB, FOXD3, FOXI2, FOXN1, FRRS1L, FXYD1, FXYD6, FXYD6P3, GADD45B, GCNT4, GCOM1, GDPD2, GFRA1, GFRA2, GHR, GHRL, GJB2, GKN1, GKN2, GNAO1, GNG7,
GPAT3, GPER1, GPM6A, GPM6B, GPT, GPX3, GRHL3, GRIA2, GRIA4, GRID2, GRIK3, GRPR, GSTA1, GSTA2, GSTA3, GSTA5, GSTM1, GSTM5, GYS2, HAND2, HBA1, HBA2, HBB, HBD, HLF,
HMGCLL1, HOPX, HPCAL4, HPGD, HPSE2, HS3ST6, HSPA2, HSPB6, HSPB8, IGFBP6, IGLL1, IGLL5, IGSF11, IL1RN, IL20RB, INA, INAFM2, INSYN1, ITLN1, ITLN2, JCHAIN, JPH2, KCNA1, KCNA5, KCNB1,
KCNE2, KCNJ13, KCNJ15, KCNJ16, KCNMB1, KHK, KLF15, KLF8, KLHL41, KLK12, KLK13, KRT1, KRT13, KRT15, KRT16, KRT2, KRT20, KRT5, KRT6A, KRT6B, KRT6C, KY, LCN6, LCT, LDB3,
LEAP2, LGALS9, LGALS9B, LGALS9C, LGI1, LGI3, LGI4, LIMS2, LIPF, LIX1, LMO3, LMOD1, LRAT, LRRC10B, LRRC3B, LRRTM1, LTF, LY6G6C, LY6H, LYNX1, LYNX1-SLURP2, LYPD3, LYVE1, MAB21L4, MAL,
MALL, MAMDC2, MAPK4, MEP1A, MEP1B, METTL24, MGAM, MME, MOGAT2, MORN5, MPZ, MS4A10, MS4A8, MTTP, MTUS2, MYH11, MYL9, MYO1A, MYOC, MYOM1, MYOT, MYOZ2, MYZAP, MZB1, NAALADL1,
NAP1L2, NAT8, NAT8B, NCAM1, NCCRP1, NECAB1, NEFL, NEFM, NEGR1, NIBAN1, NIPAL4, NKAPL, NKX6-2, NLRP6, NNAT, NOS1, NPAS4, NPPC, NPTX1, NR4A3, NRXN1, NTN1, OTC, OTOP3, P2RX2,
P2RY14, PAX9, PCK1, PCK2, PCOLCE2, PCP4L1, PCSK2, PDK4, PDZD4, PDZRN4, PEBP4, PENK, PGC, PGM5, PHGR1, PI16, PIRT, PITPNM3, PITX1, PKP1, PLA2G12B, PLA2G2C, PLA2G4D, PLAC9, PLIN4,
PLN, PLP1, PMP2, PNCK, PNOC, POLR2M, PPL, PPP1R14A, PPP1R1A, PPP1R3C, PRAP1, PRIMA1, PRPH, PRRT4, PRSS27, PSAPL1, PSCA, PSD, PTCHD1, PTGDR2, PTN, PYGM, RAET1E, RAET1G, RAET1L,
RBM20, RBP2, RBPMS2, RCAN2, RDH12, REEP2, REP15, RERG, RNASE1, RNF150, RNF222, RPRM, RSPO2, RXRG, RYR3, S100A8, S100A9, S100B, S100G, SCARA5, SCEL, SCGB2A1, SCGB2A2, SCN7A, SCNN1B,
SCNN1G, SCUBE1, SERPINB2, SERTM2, SFRP1, SGCA, SGCG, SH3BGR, SH3GL2, SHBG, SI, SIGLEC10, SIGLEC11, SIGLEC16, SLC10A6, SLC13A2, SLC15A1, SLC23A1, SLC25A34, SLC26A3, SLC27A6, SLC28A1, SLC2A4, SLC2A5, SLC30A10,
SLC46A1, SLC51A, SLC51B, SLC52A1, SLC52A2, SLC5A1, SLC5A11, SLC5A4, SLC5A5, SLC5A7, SLC5A9, SLC60A1, SLC6A19, SLC6A4, SLC7A3, SLC7A9, SLC9A4, SLITRK3, SMIM24, SMOC2, SMTN, SMYD1, SNX31, SORBS1, SORCS1,
SORCS3, SOSTDC1, SOX15, SOX21, SPAG17, SPEG, SPINK2, SPINK5, SPX, SST, STMN2, STON1, STON1-GTF2A1L, SULT1A1, SULT1A2, SULT1A3, SULT1A4, SULT2A1, SV2C, SYNM, SYNPO2L, TAC3, TACR2, TAGLN, TAGLN3,
TBX10, TENT5B, TFF1, TFF2, TGM1, TGM3, TINCR, TM6SF2, TMEM100, TMEM154, TMEM236, TMEM238L, TMEM252, TMEM253, TMEM35A, TMEM40, TMEM79, TMEM82, TMOD1, TMPRSS15, TNFRSF17, TNXA, TNXB, TP63, TPM1,
TPM2, TPRG1, TREH, TRIM40, TRIM50, TSLP, TTC36, TTC9, TUBAL3, UGT1A1, UGT1A10, UGT1A7, UGT1A8, UGT1A9, UGT2B10, UGT2B11, UGT2B15, UGT2B17, UGT2B28, UGT2B4, UGT2B7, ULBP1, ULBP2, ULBP3, UNC45B,
UNC5D, USP2, VEGFD, VIP, VIT, VSIG10L, VSIG2, VSTM2A, VWC2, WSCD2, XDH, XKR4, XPNPEP2, ZBTB16, ZG16, ZNF185, ZNF365, ZNF750
